# occipital foramen

Organism: Drosophila melanogaster
Source: FlyBase phenotype annotations (phenotypic class, or the anatomical structure affected)

Foramen of the adult head with which the neck articulates.

Genes whose perturbation gives this phenotype (1):
- kno (knobbyhead): kno<1>

Identifier: FBbt:00004499
Parent terms: is a foramen; part of adult head; part of adult integumentary system
